Compound: ISOXSUPRINE
Species: Homo sapiens
Database: Probes & Drugs

Targets (20):
- HIF1A (hypoxia inducible factor 1 subunit alpha): biochemical pActivity 7.1
- CYP1A2 (cytochrome P450 family 1 subfamily A member 2): biochemical pActivity 5.3
- ADRB2 (adrenoceptor beta 2): agonist; drug target
- OPRM1 (opioid receptor mu 1): biochemical pActivity 5.06
- ADRA1B (adrenoceptor alpha 1B): antagonist; drug target
- ADRA1A (adrenoceptor alpha 1A): cellular pActivity 5.99
- ADRA1D (adrenoceptor alpha 1D): antagonist; drug target
- MEN1 (menin 1): biochemical pActivity 4.9
- SLC6A3 (solute carrier family 6 member 3): biochemical pActivity 6.2
- HTR1A (5-hydroxytryptamine receptor 1A): biochemical pActivity 6.69
- KMT2A (lysine methyltransferase 2A): biochemical pActivity 4.9
- CYP2D6 (cytochrome P450 family 2 subfamily D member 6 (gene/pseudogene)): biochemical pActivity 6.5
- MAPK1 (mitogen-activated protein kinase 1): biochemical pActivity 4.4
- KCNH2 (potassium voltage-gated channel subfamily H member 2): biochemical pActivity 4.82
- SLC6A4 (solute carrier family 6 member 4): biochemical pActivity 5.26
- DRD3 (dopamine receptor D3): biochemical pActivity 7.43
- ADRA2A (adrenoceptor alpha 2A): biochemical pActivity 6.35
- SLC6A2 (solute carrier family 6 member 2): biochemical pActivity 4.95
- DRD1 (dopamine receptor D1): biochemical pActivity 5.03
- CYP2C19 (cytochrome P450 family 2 subfamily C member 19): biochemical pActivity 4.8
